Organism: Mus musculus
Source: miEAA, miRWalk GO mature

microRNAs (24):
- mmu-let-7b-5p
- mmu-miR-103-3p
- mmu-miR-107-3p
- mmu-miR-124-3p
- mmu-miR-125b-5p
- mmu-miR-146a-5p
- mmu-miR-149-5p
- mmu-miR-15a-5p
- mmu-miR-17-5p
- mmu-miR-19b-3p
- mmu-miR-1a-3p
- mmu-miR-205-5p
- mmu-miR-24-3p
- mmu-miR-26a-5p
- mmu-miR-297a-5p
- mmu-miR-301b-3p
- mmu-miR-30e-5p
- mmu-miR-340-5p
- mmu-miR-34b-5p
- mmu-miR-362-5p
- mmu-miR-425-5p
- mmu-miR-541-5p
- mmu-miR-7b-5p
- mmu-miR-9-5p

microRNA set: GO0002026 regulation of the force of heart contraction
